Organism: Mus musculus
Source: Gene Ontology annotations
Aspect: cellular component
Evidence codes: IEA electronic annotation; ISO sequence orthology; TAS traceable author statement

Genes annotated directly (3):
- Lama5 (laminin, alpha 5): part of, TAS PMID:21421915; ISO; IEA
- Lamb2 (laminin, beta 2): part of, TAS PMID:21421915; IEA
- Lamc2 (laminin, gamma 2): part of, TAS PMID:21421915; ISO

GO term: laminin-522 trimer
A laminin complex composed of alpha5, beta2 and gamma2 polypeptide chains.
Identifier: GO:1990339
Synonyms: laminin-522; laminin-522 complex
Parent terms: is a laminin trimer
